cd1d
Homo sapiens, Harmonizome dataset GeneRIF Biological Term Annotations

CD1d molecule. This gene encodes a divergent member of the CD1 family of transmembrane glycoproteins, which are structurally related to the major histocompatibility complex (MHC) proteins and form heterodimers with beta-2-microglobulin. The CD1 proteins mediate the presentation of primarily lipid and glycolipid antigens of self or microbial origin to T cells. The human genome contains five CD1 family genes organized in a cluster on chromosome 1. The CD1 family members are thought to differ in their cellular localization and specificity for particular lipid ligands. The protein encoded by this gene localizes to late endosomes and lysosomes via a tyrosine-based motif in the cytoplasmic tail. [provided by RefSeq, Jul 2008] (NCBI Entrez Gene Database, 912)

Set type: biological term
Association: gene-biological term associations from literature-supported statements describing functions of genes
Measurement: association by literature curation

Genes (34):
CALR, CANX, CD1A, CD1B, CD1C, CD1D, CD1E, CD4, CD8A, CEACAM5, CEBPB, CTLA4, CTSD, CXCL16, HDAC1, HSPA4L, IFNG, KLRK1, LEF1, LILRB2, PDIA3, PPARG, PRKCZ, PSAP, RARA,
SP1, TGFB1, TNF, TRA, TRAV24, TRB, TRD, TRG, ZBTB16
